Organism: Homo sapiens
Source: miEAA, GO Annotations indirect mature

microRNAs (28):
hsa-miR-4269, hsa-miR-6808-5p, hsa-miR-4279, hsa-miR-149-5p, hsa-miR-6715b-5p, hsa-miR-7151-3p, hsa-miR-4258, hsa-miR-940, hsa-miR-4514, hsa-miR-3692-3p, hsa-miR-498-5p, hsa-miR-155-5p, hsa-miR-6893-5p, hsa-miR-4740-3p, hsa-miR-6727-3p, hsa-miR-4692, hsa-miR-6778-3p, hsa-miR-140-3p, hsa-miR-4722-3p, hsa-miR-4742-5p, hsa-miR-335-5p, hsa-miR-1976, hsa-miR-4438, hsa-miR-7849-3p, hsa-miR-2681-5p,
hsa-miR-26b-5p, hsa-miR-6747-3p, hsa-miR-760

microRNA set: squalene synthase activity (GO:0051996)
